Organism: Canis lupus familiaris
Source: Gene Ontology annotations
Aspect: cellular component
Evidence codes: IBA biological aspect of ancestor; IEA electronic annotation

Genes annotated directly (2):
- SHISA8 (shisa family member 8): is active in, IBA | located in, IEA
- SHISA9 (shisa family member 9): is active in, IBA | located in, IEA

Genes annotated directly: located in, IEA (9):
ATP6AP2, CLCN2, DAGLA, GPER1, GRIA1, ICAM5, SHISA6, SHISA7, TRPV1

GO term: dendritic spine membrane
The portion of the plasma membrane surrounding a dendritic spine.
Identifier: GO:0032591
Parent terms: is a neuron projection membrane; is a synaptic membrane; part of dendrite membrane; part of dendritic spine
